# interleukin-22-mediated signaling pathway

Organism: Canis lupus familiaris
Source: Gene Ontology annotations
Aspect: biological process
Evidence codes: IEA electronic annotation

The series of molecular signals initiated by interleukin-22 binding to its receptor on the surface of a target cell, and ending with the regulation of a downstream cellular process, e.g. transcription.

Genes annotated directly (3):
- IFNAR2 (interferon alpha and beta receptor subunit 2): involved in, IEA
- IL22RA1 (interleukin 22 receptor subunit alpha 1): involved in, IEA
- IL22RA2 (interleukin 22 receptor subunit alpha 2): involved in, IEA

Identifier: GO:0140865
Synonyms: IL-22-mediated signaling pathway; interleukin-22-mediated signalling pathway
Parent terms: is a cytokine-mediated signaling pathway
